microRNA set: GO0006306 dna methylation
Species: Homo sapiens
Database: miEAA, miRWalk GO mature

microRNAs (63):
hsa-let-7a-5p hsa-let-7b-5p hsa-miR-1-3p hsa-miR-100-5p hsa-miR-101-3p hsa-miR-103a-3p hsa-miR-10a-5p hsa-miR-1180-3p hsa-miR-125b-5p hsa-miR-126-3p hsa-miR-1260b hsa-miR-1301-3p hsa-miR-139-5p hsa-miR-140-5p hsa-miR-143-3p hsa-miR-148a-3p hsa-miR-148b-3p hsa-miR-149-5p hsa-miR-152-3p hsa-miR-155-5p hsa-miR-16-5p hsa-miR-17-5p hsa-miR-181a-5p hsa-miR-181d-5p hsa-miR-185-5p
hsa-miR-18a-3p hsa-miR-192-5p hsa-miR-193b-3p hsa-miR-194-5p hsa-miR-21-5p hsa-miR-215-5p hsa-miR-221-3p hsa-miR-222-3p hsa-miR-23a-3p hsa-miR-23b-3p hsa-miR-26a-5p hsa-miR-27b-3p hsa-miR-29a-3p hsa-miR-29b-3p hsa-miR-29c-3p hsa-miR-301b-3p hsa-miR-30a-5p hsa-miR-30b-5p hsa-miR-30e-5p hsa-miR-320a-3p hsa-miR-320b hsa-miR-328-3p hsa-miR-331-3p hsa-miR-335-5p hsa-miR-342-3p
hsa-miR-342-5p hsa-miR-369-5p hsa-miR-375-3p hsa-miR-425-5p hsa-miR-484 hsa-miR-615-3p hsa-miR-671-5p hsa-miR-744-5p hsa-miR-877-3p hsa-miR-92a-3p hsa-miR-92b-3p hsa-miR-93-5p hsa-miR-98-5p
